# Collecting Duct Cell, kidney

Organism: Homo sapiens
Source: Human Reference Atlas ASCT+B tables
Organ: kidney
References: PMID:31249312, PMCID:PMC6597610; https://doi.org/10.1038/s41467-019-10861-2; https://doi.org/10.1172/jci.insight.133267; PMID:32358040; https://doi.org/10.1681/ASN.2020010071

Gene markers (3):
CDH1, GATA3, KRT8

Protein markers (3):
CDH1 GATA3 KRT8

Located in: Collecting Duct
